Pericyte, Uterine cervix, Female Genital Tract
Mus musculus, CellMarker 2.0

Cell Ontology: CL:0000669
Papers: Opposing Wnt signals regulate cervical squamocolumnar homeostasis and emergence of metaplasia. Nature cell biology 2021 (PMID 33462395)
Tissue: Uterine cervix
Condition: Female Genital Tract

Marker genes (2):
- Pdgfrb (platelet derived growth factor receptor, beta polypeptide): experiment (PMID 33462395)
- Rgs5 (regulator of G-protein signaling 5): experiment (PMID 33462395)
